GO0008270 zinc ion binding
Homo sapiens, miEAA, miRWalk GO mature

microRNAs (302):
hsa-let-7a-3p, hsa-let-7a-5p, hsa-let-7b, hsa-let-7b-5p, hsa-let-7c, hsa-let-7c-5p, hsa-let-7d-3p, hsa-let-7d-5p, hsa-let-7e-3p, hsa-let-7e-5p, hsa-let-7f-1-3p, hsa-let-7f-5p, hsa-let-7g-5p, hsa-let-7i-5p, hsa-miR-1-3p, hsa-miR-100-5p, hsa-miR-101-3p, hsa-miR-103a-3p, hsa-miR-106a-5p, hsa-miR-106b-3p, hsa-miR-106b-5p, hsa-miR-107, hsa-miR-10a-5p, hsa-miR-10b-5p, hsa-miR-1180-3p,
hsa-miR-122-5p, hsa-miR-1224-3p, hsa-miR-1225-3p, hsa-miR-1226-3p, hsa-miR-1227-3p, hsa-miR-1229-3p, hsa-miR-1236-3p, hsa-miR-1237-3p, hsa-miR-124-3p, hsa-miR-125a-5p, hsa-miR-125b-2-3p, hsa-miR-125b-5p, hsa-miR-126-3p, hsa-miR-126-5p, hsa-miR-1260a, hsa-miR-1260b, hsa-miR-1268a, hsa-miR-127-3p, hsa-miR-128-3p, hsa-miR-1285-3p, hsa-miR-129-2-3p, hsa-miR-129-5p, hsa-miR-1296-5p, hsa-miR-1301-3p, hsa-miR-1303,
hsa-miR-130a-3p, hsa-miR-130b-3p, hsa-miR-130b-5p, hsa-miR-132-3p, hsa-miR-133a-3p, hsa-miR-133b, hsa-miR-135a-5p, hsa-miR-135b-5p, hsa-miR-137-3p, hsa-miR-138-5p, hsa-miR-140-3p, hsa-miR-140-5p, hsa-miR-141-3p, hsa-miR-142-3p, hsa-miR-143-3p, hsa-miR-144-3p, hsa-miR-145-5p, hsa-miR-146a-5p, hsa-miR-146b-5p, hsa-miR-148a-3p, hsa-miR-148b-3p, hsa-miR-149-5p, hsa-miR-150-5p, hsa-miR-151a-3p, hsa-miR-151a-5p,
hsa-miR-152-3p, hsa-miR-153-3p, hsa-miR-155-5p, hsa-miR-15a-3p, hsa-miR-15a-5p, hsa-miR-15b-5p, hsa-miR-16-1-3p, hsa-miR-16-2-3p, hsa-miR-16-5p, hsa-miR-17-3p, hsa-miR-17-5p, hsa-miR-181a-5p, hsa-miR-181b-5p, hsa-miR-181c-3p, hsa-miR-181c-5p, hsa-miR-181d-5p, hsa-miR-182-5p, hsa-miR-183-5p, hsa-miR-185-5p, hsa-mir-186, hsa-miR-186-3p, hsa-miR-186-5p, hsa-miR-18a-3p, hsa-miR-18a-5p, hsa-miR-18b-5p,
hsa-miR-1909-5p, hsa-miR-191-5p, hsa-miR-1914-3p, hsa-miR-192-5p, hsa-miR-193a-3p, hsa-miR-193a-5p, hsa-miR-193b-3p, hsa-miR-194-5p, hsa-miR-195-5p, hsa-miR-196a-5p, hsa-miR-196b-5p, hsa-miR-197-3p, hsa-miR-19a-3p, hsa-miR-19b-1-5p, hsa-miR-19b-3p, hsa-miR-200a-3p, hsa-miR-200b-3p, hsa-miR-200c-3p, hsa-miR-203a-3p, hsa-miR-204-5p, hsa-miR-205-5p, hsa-miR-206, hsa-miR-20a-5p, hsa-miR-20b-5p, hsa-miR-21-5p,
hsa-miR-210-3p, hsa-miR-211-5p, hsa-miR-2110, hsa-miR-212-3p, hsa-miR-214-3p, hsa-miR-215-5p, hsa-miR-217-5p, hsa-miR-218-5p, hsa-miR-22-3p, hsa-miR-221-3p, hsa-miR-221-5p, hsa-miR-222-3p, hsa-miR-223-3p, hsa-miR-224-5p, hsa-miR-23a-3p, hsa-miR-23b-3p, hsa-miR-24-2-5p, hsa-miR-24-3p, hsa-miR-25-3p, hsa-miR-26a-5p, hsa-miR-26b-5p, hsa-miR-27a-3p, hsa-miR-27b-3p, hsa-miR-27b-5p, hsa-miR-28-3p,
hsa-miR-28-5p, hsa-miR-296-3p, hsa-miR-29a-3p, hsa-miR-29b-2-5p, hsa-miR-29b-3p, hsa-miR-29c-3p, hsa-miR-29c-5p, hsa-miR-301a-3p, hsa-miR-301b-3p, hsa-miR-302a-3p, hsa-miR-302b-3p, hsa-miR-302c-3p, hsa-miR-302d-3p, hsa-miR-30a-3p, hsa-miR-30a-5p, hsa-miR-30b-3p, hsa-miR-30b-5p, hsa-miR-30c-5p, hsa-miR-30d-5p, hsa-miR-30e-3p, hsa-miR-30e-5p, hsa-mir-31, hsa-miR-31-5p, hsa-miR-3117-3p, hsa-miR-3157-5p,
hsa-miR-3176, hsa-miR-3177-3p, hsa-miR-32-5p, hsa-miR-320a-3p, hsa-miR-320b, hsa-miR-320c, hsa-miR-324-3p, hsa-miR-324-5p, hsa-miR-326, hsa-miR-328-3p, hsa-miR-330-3p, hsa-miR-330-5p, hsa-miR-331-3p, hsa-miR-335-5p, hsa-miR-338-3p, hsa-miR-339-5p, hsa-miR-33a-5p, hsa-miR-33b-5p, hsa-miR-340-5p, hsa-miR-342-3p, hsa-miR-342-5p, hsa-miR-345-5p, hsa-miR-346, hsa-miR-34a-3p, hsa-miR-34a-5p,
hsa-miR-34b-5p, hsa-miR-34c-5p, hsa-miR-361-3p, hsa-miR-361-5p, hsa-miR-362-3p, hsa-miR-362-5p, hsa-miR-365a-3p, hsa-miR-372-3p, hsa-miR-373-3p, hsa-miR-374a-5p, hsa-miR-374b-5p, hsa-miR-375-3p, hsa-miR-376a-5p, hsa-miR-377-3p, hsa-miR-378a-3p, hsa-miR-378a-5p, hsa-miR-380-5p, hsa-miR-3929, hsa-miR-409-3p, hsa-miR-421, hsa-miR-423-3p, hsa-miR-423-5p, hsa-miR-424-3p, hsa-miR-424-5p, hsa-miR-425-3p,
hsa-miR-425-5p, hsa-miR-4284, hsa-miR-429, hsa-miR-433-3p, hsa-miR-449a, hsa-miR-451a, hsa-miR-454-3p, hsa-miR-455-3p, hsa-miR-455-5p, hsa-miR-484, hsa-miR-485-5p, hsa-miR-488-5p, hsa-miR-491-5p, hsa-miR-497-5p, hsa-miR-500a-3p, hsa-miR-500a-5p, hsa-miR-501-5p, hsa-miR-502-3p, hsa-miR-503-5p, hsa-miR-504-5p, hsa-miR-505-3p, hsa-miR-505-5p, hsa-miR-519d-3p, hsa-miR-532-5p, hsa-miR-542-3p,
hsa-miR-542-5p, hsa-miR-545-3p, hsa-miR-548a-3p, hsa-miR-548aa, hsa-miR-548b-3p, hsa-miR-548d-5p, hsa-miR-559, hsa-miR-574-3p, hsa-miR-590-3p, hsa-miR-598-3p, hsa-miR-605-5p, hsa-miR-608, hsa-miR-612, hsa-miR-613, hsa-miR-615-3p, hsa-miR-622, hsa-miR-625-5p, hsa-miR-629-5p, hsa-miR-630, hsa-miR-636, hsa-miR-637, hsa-miR-650, hsa-miR-652-3p, hsa-miR-661, hsa-miR-662,
hsa-miR-664a-3p, hsa-miR-671-5p, hsa-miR-7-1-3p, hsa-miR-7-5p, hsa-miR-708-5p, hsa-miR-744-5p, hsa-miR-760, hsa-miR-765, hsa-miR-766-3p, hsa-miR-769-3p, hsa-miR-769-5p, hsa-miR-874-3p, hsa-miR-877-3p, hsa-miR-877-5p, hsa-miR-9-5p, hsa-miR-92a-3p, hsa-miR-92b-3p, hsa-miR-93-3p, hsa-miR-93-5p, hsa-miR-935, hsa-miR-940, hsa-miR-942-5p, hsa-miR-96-5p, hsa-miR-98-5p, hsa-miR-99a-5p,
hsa-miR-99b-3p, hsa-miR-99b-5p
